microRNA set: GOLGA6L10
Species: Homo sapiens
Database: miEAA, miRTarBase mature

microRNAs (15):
- hsa-miR-7161-5p
- hsa-miR-6819-3p
- hsa-miR-6877-3p
- hsa-miR-372-5p
- hsa-miR-4325
- hsa-miR-3671
- hsa-miR-99b-3p
- hsa-miR-3185
- hsa-miR-4709-3p
- hsa-miR-548u
- hsa-miR-99a-3p
- hsa-miR-1287-3p
- hsa-miR-4424
- hsa-miR-8087
- hsa-miR-6796-3p
